# achondrogenesis type IA

Organism: Danio rerio
Source: Alliance of Genome Resources disease annotations
Evidence codes: IEA electronic annotation

An achondrogenesis that results in abnormal ossification of the located in vertebral column or located in spine.

Associated genes (1):
- trip11 (thyroid hormone receptor interactor 11): implicated via orthology, IEA based on TRIP11 (Hsa), Trip11 (Mmu)

Identifier: DOID:0080054
Synonyms: ACG1A; achondrogenesis, Houston-Harris type; achondrogenesis type 1A; Houston-Harris achondrogenesis
Parent terms: is a autosomal recessive disease; is a spinal disease; is a achondrogenesis; is a achondroplasia
